Phenotype: pheromone sensitivity: increased (A-factor)
Species: Saccharomyces cerevisiae S288C
Database: Saccharomyces Genome Database phenotype annotations
Parent terms: is a pheromone sensitivity: increased

Genes whose perturbation gives this phenotype (1):
- STE3 (Ste3p): activation, classical genetics, 20-fold increase in pheromone sensitivity PMID:8234336
